# GO0072001 renal system development

Organism: Mus musculus
Source: miEAA, miRWalk GO mature

microRNAs (8):
- mmu-miR-200a-3p
- mmu-miR-20a-5p
- mmu-miR-9-5p
- mmu-miR-17-5p
- mmu-miR-106b-5p
- mmu-miR-149-5p
- mmu-miR-324-3p
- mmu-miR-30e-5p
